# Aplastic anemia

Organism: Homo sapiens
Source: Human Phenotype Ontology gene annotations

Aplastic anemia is defined as pancytopenia with a hypocellular marrow.

Genes with this phenotype in their diseases (29):
- TCIRG1 (T cell immune regulator 1, ATPase H+ transporting V0 subunit a3): Autosomal dominant severe congenital neutropenia (ORPHA:486, occasional)
- NBN (nibrin): aplastic anemia (OMIM:609135, obligate)
- ELANE (elastase, neutrophil expressed): Autosomal dominant severe congenital neutropenia (ORPHA:486, occasional)
- TERC (telomerase RNA component): Pulmonary Fibrosis and/or Bone Marrow Failure Syndrome, Telomere-Related, 2 (OMIM:614743); dyskeratosis congenita, autosomal dominant 1 (OMIM:127550)
- RECQL4 (RecQ like helicase 4): Rothmund-Thomson syndrome type 2 (ORPHA:221016, very rare)
- NOP10 (NOP10 ribonucleoprotein): dyskeratosis congenita, autosomal recessive 1 (OMIM:224230, 1/3)
- SBDS (SBDS ribosome maturation factor): aplastic anemia (OMIM:609135, obligate); Shwachman-Diamond syndrome (ORPHA:811, occasional)
- CD27 (CD27 molecule): lymphoproliferative syndrome 2 (OMIM:615122, 2/19)
- PRF1 (perforin 1): aplastic anemia (OMIM:609135, obligate)
- TINF2 (TERF1 interacting nuclear factor 2): Revesz syndrome (OMIM:268130, 1/1); dyskeratosis congenita, autosomal dominant 3 (OMIM:613990, 7/12); Revesz syndrome (ORPHA:3088, frequent); 1 more
- TERT (telomerase reverse transcriptase): pulmonary fibrosis and/or bone marrow failure, Telomere-related, 1 (OMIM:614742, 7/7); dyskeratosis congenita, autosomal dominant 1 (OMIM:127550); dyskeratosis congenita, autosomal dominant 2 (OMIM:613989, 1/6); 1 more
- FANCB (FA complementation group B): Fanconi anemia complementation group B (OMIM:300514, 5/10)
- PALB2 (partner and localizer of BRCA2): Fanconi anemia complementation group N (OMIM:610832, 11/11)
- TMEM63B (transmembrane protein 63B): developmental and epileptic encephalopathy 118 (OMIM:621250, 1/1)
- CLPB (ClpB family mitochondrial disaggregase): Autosomal dominant severe congenital neutropenia (ORPHA:486, occasional)
- DNAJC21 (DnaJ heat shock protein family (Hsp40) member C21): bone marrow failure syndrome 3 (OMIM:617052, 1/4); Shwachman-Diamond syndrome (ORPHA:811, occasional)
- IFNG (interferon gamma): aplastic anemia (OMIM:609135, obligate)
- XIAP (X-linked inhibitor of apoptosis): X-linked lymphoproliferative disease due to XIAP deficiency (OMIM:300635, very rare); X-linked lymphoproliferative disease due to SH2D1A deficiency (OMIM:308240, 3/91)
- THPO (thrombopoietin): congenital amegakaryocytic thrombocytopenia 2 (OMIM:620481, 2/2)
- GFI1 (growth factor independent 1 transcriptional repressor): Autosomal dominant severe congenital neutropenia (ORPHA:486, occasional)
- SRP19 (signal recognition particle 19): Autosomal dominant severe congenital neutropenia (ORPHA:486, occasional)
- SRP72 (signal recognition particle 72): autosomal dominant aplasia and myelodysplasia (OMIM:614675, 1/6)
- ACD (ACD shelterin complex subunit and telomerase recruitment factor): dyskeratosis congenita, autosomal dominant 6 (OMIM:616553, 2/3)
- SH2D1A (SH2 domain containing 1A): X-linked lymphoproliferative disease due to SH2D1A deficiency (OMIM:308240, 3/91)
- GATA2 (GATA binding protein 2): monocytopenia with susceptibility to infections (OMIM:614172, occasional)
- EFL1 (elongation factor like GTPase 1): Shwachman-Diamond syndrome (ORPHA:811, occasional)
- ANAPC1 (anaphase promoting complex subunit 1): Rothmund-Thomson syndrome type 1 (ORPHA:221008, very rare)
- NHP2 (NHP2 ribonucleoprotein): dyskeratosis congenita, autosomal recessive 1 (OMIM:224230, 1/3)
- HOXA11 (homeobox A11): radioulnar synostosis with amegakaryocytic thrombocytopenia 1 (OMIM:605432)

Identifier: HP:0001915
Synonyms: Aplastic anaemia
Parent terms: is a Pancytopenia
